# purine nucleobase metabolic process (GO:0006144)

Organism: Homo sapiens
Source: miEAA, GO Annotations indirect mature

microRNAs (98):
hsa-let-7b-5p, hsa-miR-1224-3p, hsa-miR-1227-3p, hsa-miR-124-3p, hsa-miR-1245a, hsa-miR-1247-3p, hsa-miR-1260a, hsa-miR-1260b, hsa-miR-1304-3p, hsa-miR-1343-3p, hsa-miR-15b-5p, hsa-miR-16-5p, hsa-miR-1914-5p, hsa-miR-1915-3p, hsa-miR-1976, hsa-miR-203b-3p, hsa-miR-2113, hsa-miR-212-5p, hsa-miR-2355-5p, hsa-miR-23a-5p, hsa-miR-23b-5p, hsa-miR-25-3p, hsa-miR-25-5p, hsa-miR-32-5p, hsa-miR-34b-3p,
hsa-miR-3614-5p, hsa-miR-363-3p, hsa-miR-3665, hsa-miR-367-3p, hsa-miR-3689d, hsa-miR-376a-5p, hsa-miR-377-5p, hsa-miR-378g, hsa-miR-411-5p, hsa-miR-4252, hsa-miR-4266, hsa-miR-4279, hsa-miR-4437, hsa-miR-4497, hsa-miR-455-3p, hsa-miR-4674, hsa-miR-4680-5p, hsa-miR-4695-5p, hsa-miR-4735-5p, hsa-miR-4757-5p, hsa-miR-4772-3p, hsa-miR-4775, hsa-miR-4779, hsa-miR-4786-3p, hsa-miR-4793-3p,
hsa-miR-484, hsa-miR-498-5p, hsa-miR-500a-3p, hsa-miR-5010-3p, hsa-miR-512-5p, hsa-miR-532-3p, hsa-miR-5571-5p, hsa-miR-561-5p, hsa-miR-5700, hsa-miR-590-3p, hsa-miR-592, hsa-miR-597-5p, hsa-miR-6086, hsa-miR-6134, hsa-miR-6499-3p, hsa-miR-6500-3p, hsa-miR-6513-3p, hsa-miR-6516-5p, hsa-miR-657, hsa-miR-658, hsa-miR-671-5p, hsa-miR-6742-3p, hsa-miR-6744-3p, hsa-miR-6747-3p, hsa-miR-6749-3p,
hsa-miR-6764-5p, hsa-miR-6777-3p, hsa-miR-6783-3p, hsa-miR-6807-5p, hsa-miR-6813-3p, hsa-miR-6830-5p, hsa-miR-6832-5p, hsa-miR-6851-5p, hsa-miR-6852-5p, hsa-miR-6869-5p, hsa-miR-6872-3p, hsa-miR-6878-3p, hsa-miR-6880-5p, hsa-miR-6890-3p, hsa-miR-6890-5p, hsa-miR-7158-3p, hsa-miR-767-5p, hsa-miR-7703, hsa-miR-7847-3p, hsa-miR-8079, hsa-miR-92a-3p, hsa-miR-92b-3p, hsa-miR-939-3p
